bacterial meningitis
Homo sapiens, DISEASES (Jensen lab), experiments channel; confidence from 1 to 5

A meningitis that has material basis in a bacterial infection.

Identifier: DOID:9470
Synonyms: bacterial meningitides
Parent terms: is a Central Nervous System Bacterial Infections; is a meningitis

Genes annotated directly (2):
- ROR1 (ROR family WNT receptor 1): confidence 1, TIGA
- UBE2U (ubiquitin conjugating enzyme E2 U): confidence 1, TIGA
